Organism: Homo sapiens
Source: Orphanet rare diseases and associated genes

Associated genes (1):
- CHRDL1 (chordin like 1): disease-causing germline mutation(s), PMID:22284829

Disease: Isolated congenital megalocornea
Isolated congenital megalocornea is a genetic, non-syndromic developmental defect of the anterior eye segment characterized by bilateral enlargement of the corneal diameter (>12.5 mm) and a deep anterior eye chamber, without an elevation in intraocular pressure. It can manifest with mild to moderate myopia as well as photophobia and iridodonesis (due to iris hypoplasia). Associated complications include lens dislocation, retinal detachment, presenile cataract development, and secondary glaucoma.
Identifier: ORPHA:91489
Parent terms: is a Corneodysgenesis
